Curated Gene Ontology annotations of one organism
Evidence codes: ISS sequence or structural similarity

cytosol (cellular component, GO:0005829)
- CYCS (Cytochrome c): located in, ISS

mitochondrial inner membrane (cellular component, GO:0005743)
- MT-CYB (Cytochrome b): located in, ISS

Organism: Macropus giganteus
